Organism: Homo sapiens
Source: ChEA3, GTEx co-expression library
Content: the 300 genes whose expression follows the factor's most closely across GTEx samples

Co-expressed genes (300):
MAGI2, ADGRL3, SOBP, OPHN1, ADD1, PTK2, RANBP3L, RORB, PJA2, C3orf70, DTNA, NGRN, HABP4, DCLK2, PNMA1, FZD3, ARL3, THRA, RNF11, MRFAP1, CPE, ZSCAN18, WDR55, HDGFL3, FAM107A,
AHCYL1, RPRD1A, PPP2CB, NTRK3, ABI2, FAT3, BMPR1B, SGIP1, FBXL2, LIFR-AS1, HDAC3, MAPK10, GUCY1B1, NLGN1, BMERB1, AKT3, PPP2R2B, ATP1A2, MAPK4, ZNF667-AS1, NTRK2, NORAD, ARNT2, NIM1K, CNRIP1,
FAM168A, SKP1, GNAQ, ZFR, SPRYD3, SPARCL1, CASP2, DNAL1, NRG3, ZC3H12B, ST6GALNAC6, ADCY2, NPAS3, CRYZL1, ABT1, GNA12, ZMYND11, STOX1, PPP4C, PPP1CA, PPFIA2, SERP2, DNAAF9, MT3, SSBP3,
USP11, NECAB1, PCYT1B, SRP14, LRRC4C, ZNF587B, NACC2, SLC35F1, CHST1, KLHL26, MAP6, TUBB2B, FGD5-AS1, PALM, SCRG1, ZNF25, RNPEP, SPIN1, ITPK1, MED29, ATL1, DPP9-AS1, ZBED4, PFN2, CBX7,
APEX2, DPYSL2, CDC42BPA, NUDCD3, NCAM2, LGI1, TMEM132B, FAM161B, BAALC, SLC45A1, SERINC1, MARK1, SCAMP1, LINC01990, ADCYAP1R1, CSTF1, ATP9A, WASL, SYT11, CCND2-AS1, APRT, WDFY3-AS2, FMN2, TP53BP2, PROSER1,
CADM2, EID1, ARHGEF26-AS1, SNPH, CTNNA2, CHST10, LRCH2, CCDC92, SOX2, MAP9, PCDH9, RTL8C, UBE2V2, MORN4, IGIP, ARHGEF9, AQP4, PCDH10, CTNND2, TEN1, FOXG1, RAB6A, HTR2A, ZNF853, CAPZA1,
LSAMP, ALG3, GABRG1, FAM171B, GABRA2, FAM199X, FAM66C, GTF3C2, HEPACAM, SELENOW, RHEB, BRD3OS, LCA5, GRID1, ITM2C, SLC30A6, TRABD, DYNLRB1, TTLL7, PPP5D1P, FAM168B, NRSN2, TSPAN7, ERBB4, SEPTIN7,
PCDHB17P, TCEAL2, GABRB1, LIX1, ZDHHC12, CDIP1, OSBPL1A, BEX4, EFHD1, PLCB1, WASF3, LRRC4B, LMAN2, ZDHHC5, NDRG2, SLC1A3, GNAO1, CAMK1G, ALDH16A1, RAP2A, KCNIP1, NUP50, NR2E1, POLD1, EDEM2,
IL17D, DUSP8, HHIPL1, FAIM2, GRIA3, CHN1, MGME1, ANKS1B, TRAF7, ITGA9-AS1, TMEM179B, NOVA2, SERGEF, SLC9A6, TRIM23, C1orf174, TLCD5, TTYH1, PRNP, GPM6B, VPS25, QTRT2, PHYHIPL, SPG11, ASPNAT,
CDH20, PREPL, TRADD, SHISA7, PTPRA, ERI3, TSPYL3, TMOD2, MPDZ, PNMA2, ASTN1, CSRNP3, SNX32, CLIP3, PCNP, MMP16, AGAP1, RPIA, NR2F1-AS1, SLC50A1, SLC1A2, GABBR1, GET1, QARS, CST3,
LINC01122, TAFA5, CNOT11, PCDHB4, KBTBD11, CHIC1, ELFN2, ABR, NALCN, ZFP28, ZNF217, SULT1C4, KCNAB1, MOCS2, ADGRB1, SNRPB, RIMS4, KIF5A, DACT3, PCDHB10, RPS6KC1, RUSC2, MOAP1, WDR7, ATAT1,
BRMS1, FGF13, C1orf216, BBS1, TCEAL3, PGBD2, DPF1, EPHX4, ADGRB2, RFTN2, RBSN, APH1A, CDK12, VXN, LHX2, FAM228B, B4GAT1, PSMD9, FAM219A, IDS, ATP6V1H, ORMDL2, ALG6, LINS1, PCDHB6

Transcription factor: TSC22D1 (TSC22 domain family member 1)
